# Decreased muscle mass

Organism: Homo sapiens
Source: DisGeNET, all sources
Class: Finding

Score 0.1 to 0.3 (65):
AKT1 ASAH1 ATP6V1A ATP6V1E1 CHRNE COL6A1 CTBP1 DYNC1H1 TYMP FBN1 FUCA1 FUS G6PC1 GFPT1 GYG1 HSD17B4 SNHG14 LETM1 MECP2 NDN POLG PSEN1 PTEN SMS SNRPN
SPARC TBX2 TGFB3 TTN WHCR NSD2 MKRN3 COLQ PLA2G6 HERC2 ECEL1 RUSC2 MKRN3-AS1 SIGMAR1 SLC9A6 CPLX1 RAB18 AGTPBP1 TRIM2 AP4E1 ATP6V0A2 NPAP1 RRM2B FGFRL1 MAGEL2
QRICH1 ALS2 PIEZO2 IRF2BPL PANK2 FUZ SPG11 VANGL1 LAS1L TBC1D20 PWAR1 SNORD115-1 PWRN1 SNORD116-1 TTN-AS1

UMLS: C1837108
